Organism: Caenorhabditis elegans
Source: WormBase anatomy annotations

Genes expressed here (3):
- egl-18 (Putative transcription factor egl-18): WBPaper00004833 | enriched, WBPaper00061340
- elt-6 (Transcription factor elt-6): WBPaper00004833
- hcp-3 (Histone H3-like centromeric protein hcp-3): uncertain, WBPaper00005281

Genes expressed here: enriched, WBPaper00061340 (298):
cle-1, ccb-2, lgc-20, W01C8.5, F58D2.3, sysm-1, kola-3, tbb-4, col-150, R04A9.7, ift-20, M110.9, syd-9, Y22D7AL.4, brd-1, fmi-1, fbxb-45, C48B4.3, Y116F11A.6, fbxb-69, dyf-17, C43D7.8, fbxb-105, F52B5.7, che-2,
dyf-7, pold-2, rsa-2, fbxb-100, col-72, adah-1, Y17D7C.6, K07C11.10, famh-161, T02C1.2, K02B12.2, ifta-1, hmg-1.2, dyf-3, ptp-1, cutl-29, F31B12.4, spp-22, plr-1, hil-3, srh-173, che-13, lin-17, C43H6.6, cdh-12,
osm-12, met-1, mrp-6, atic-1, F19G12.11, fbxa-137, T01B10.5, dyf-2, adt-1, egl-43, ifta-2, fbxb-75, mapk-15, hlh-3, M01G12.7, hil-7, ethe-1, col-50, F21D9.11, clec-266, ast-1, rab-10, T23C6.4, R11G1.2, fbxb-50,
srr-2, xbx-1, tmem-231, ccep-290, ver-3, nphp-1, pmp-3, ife-1, osm-5, lin-42, E01A2.8, srbc-33, ZK930.6, maph-9, talp-3, hmg-1.1, daf-19, C42D4.18, tmem-218, Y17G9B.11, fbxb-111, lelo-3, cdap-2, dyf-13, his-24,
ZC373.5, ral-1, dyf-5, fbxb-107, htz-1, F59B10.2, bbs-4, ZK512.1, anoh-2, unc-84, pop-1, C04A11.2, Y75B8A.18, tmem-138, daf-42, mec-6, cnt-2, egl-46, mksr-2, R07E5.17, T22C1.6, C32B5.18, hbl-1, W04A8.3, agr-1,
hmg-11, arrd-4, ubq-1, C33A12.3, riok-1, ilys-4, mks-3, ceh-48, mis-12, C17E4.1, F52G3.1, aat-3, sea-2, ZC443.2, siah-1, F08D12.4, ugt-50, crim-1, Y66A7A.9, Y50C1A.2, B0432.9, lron-3, ref-2, C28G1.2, C01G5.25,
C24H12.2, ZK783.7, T05B11.7, mab-20, T27F7.12, grsp-2, coel-1, fbxb-42, C02B10.3, wrm-1, unc-2, E01G4.5, cdk-1, fkh-8, str-81, fbxb-63, Y17D7B.10, T09B4.5, skr-20, mnk-1, zfp-3, tag-342, F58D2.2, hil-2, Y64G10A.7,
ndrr-2, ins-3, wdr-60, T24F1.7, sld-5, flwr-1, F11G11.4, F40F4.7, srh-171, gogo-1, bbs-5, ark-1, knl-2, T02G5.3, H40L08.2, tctn-1, arl-13, smu-2, C27A2.8, ZC21.10, dyf-11, skr-19, ZK287.1, F19G12.3, Y58A7A.5,
snpn-1, cank-26, mks-6, tmem-189, deg-1, btb-10, Y54F10BM.9, asp-4, Y105C5B.19, enee-1, aak-2, fbxb-115, C37C3.17, ajm-1, ceh-8, F48E3.9, tmem-107, pac-1, igcm-1, bbs-1, rab-28, ced-11, Y11D7A.3, del-2, nlg-1,
C03C10.2, R01H2.8, ham-1, lipl-7, clc-6, kmo-2, Y57G11B.6, tmem-17, ins-2, rpi-2, dylt-2, C03B8.3, cdh-3, lin-5, nphp-4, D1081.6, C09D4.1, cfi-1, ift-81, jbts-14, M01H9.5, osm-6, T28B8.1, rbbp-5, lem-3,
ccep-135, igcm-4, C33A12.4, rig-5, gasr-8, rsa-1, unc-83, C48D1.1, ift-139, fbxb-43, bbs-8, Y58A7A.4, exc-9, kbp-2, fbxb-44, M01D1.12, dyf-1, arl-6, C27A7.5, bbs-2, Y50D7A.10, C17E4.19, sox-2, cav-1, ceh-13,
uig-1, tbcb-1, magu-2, C02B10.4, F48E3.6, ceh-43, fbxb-70, swsn-9, mks-1, daf-10, bbs-9, C01G10.5, madf-5, crb-1, sdz-10, sdz-9, skr-21, K04F10.2, egl-1, srh-172, lin-15A, efn-4, M01A8.1

Structure: ABalaappppa
embryonic cell
Identifier: WBbt:0006560
Parent terms: is a embryonic cell
